microRNA set: PPIAL4G
Species: Homo sapiens
Database: miEAA, NPInter precursor

microRNAs (2):
hsa-mir-320a, hsa-mir-191
